Organism: Schizosaccharomyces pombe
Source: Gene Ontology annotations
Aspect: molecular function
Evidence codes: IBA biological aspect of ancestor

Genes annotated directly (1):
- SPOM_SPAC1399.01C (transporter): enables, IBA

GO term: xanthine transmembrane transporter activity
Enables the transfer of xanthine from one side of a membrane to the other. Xanthine (2,6-dihydroxypurine) is a purine formed in the metabolic breakdown of guanine, but is not present in nucleic acids.
Identifier: GO:0042907
Parent terms: is a purine nucleobase transmembrane transporter activity
